Set: HD-MY-Z
Species: Homo sapiens
Database: Harmonizome dataset COSMIC Cell Line Gene CNV Profiles
Set type: cell line
Association: gene-cell line associations by copy number variation of gene across cell lines
Measurement: copy number variation by microarray

High copy number (107):
- GPR20 (G protein-coupled receptor 20)
- SLC45A4 (solute carrier family 45 member 4)
- DPYS (dihydropyrimidinase)
- CHRAC1 (chromatin accessibility complex subunit 1)
- DENND3 (DENN domain containing 3)
- LRP12 (LDL receptor related protein 12)
- DCSTAMP (dendrocyte expressed seven transmembrane protein)
- AGO2 (argonaute RISC catalytic component 2)
- RIMS2 (regulating synaptic membrane exocytosis 2)
- KCNK9 (potassium two pore domain channel subfamily K member 9)
- RSPO2 (R-spondin 2)
- TRAPPC9 (trafficking protein particle complex subunit 9)
- EIF3E (eukaryotic translation initiation factor 3 subunit E)
- EMC2 (ER membrane protein complex subunit 2)
- NUDCD1 (NudC domain containing 1)
- TRHR (thyrotropin releasing hormone receptor)
- PTK2 (protein tyrosine kinase 2)
- TMEM74 (transmembrane protein 74)
- ZFPM2 (zinc finger protein, FOG family member 2)
- ANGPT1 (angiopoietin 1)
- ABRA (actin binding Rho activating protein)
- OXR1 (oxidation resistance 1)
- RAD21 (RAD21 cohesin complex component)
- UTP23 (UTP23 small subunit processome component)
- MIR3610 (microRNA 3610)
- RAD21-AS1 (RAD21 antisense RNA 1)
- EIF3H (eukaryotic translation initiation factor 3 subunit H)
- AARD (alanine and arginine rich domain containing protein)
- LINC00536 (long independently transcribed non-coding RNA 536)
- SLC30A8 (solute carrier family 30 member 8)
- HHLA1 (HHLA1 neighbor of OC90)
- MED30 (mediator complex subunit 30)
- EFR3A (EFR3 homolog A)
- MAL2 (mal, T cell differentiation protein 2)
- TNFRSF11B (TNF receptor superfamily member 11b)
- OC90 (otoconin 90)
- COLEC10 (collectin subfamily member 10)
- ENPP2 (ectonucleotide pyrophosphatase/phosphodiesterase 2)
- SAMD12-AS1 (SAMD12 antisense RNA 1)
- TAF2 (TATA-box binding protein associated factor 2)
- CCN3 (cellular communication network factor 3)
- DSCC1 (DNA replication and sister chromatid cohesion 1)
- ASAP1-IT1 (ASAP1 intronic transcript 1)
- MIR5194 (microRNA 5194)
- EXT1 (exostosin glycosyltransferase 1)
- ASAP1 (ArfGAP with SH3 domain, ankyrin repeat and PH domain 1)
- CYRIB (CYFIP related Rac1 interactor B)
- ADCY8 (adenylate cyclase 8)
- SAMD12 (sterile alpha motif domain containing 12)
- SACK1A-AS1 (SACK1A antisense RNA 1)
- DERL1 (derlin 1)
- SACK1A (scaffolding CK1 anchoring protein A)
- ZHX2 (zinc fingers and homeoboxes 2)
- GSDMC (gasdermin C)
- MIR4663 (microRNA 4663)
- DEPTOR (DEP domain containing MTOR interacting protein)
- C8orf76 (chromosome 8 open reading frame 76)
- KLHL38 (kelch like family member 38)
- RNF139 (ring finger protein 139)
- SNTB1 (syntrophin beta 1)
- HAS2 (hyaluronan synthase 2)
- HAS2-AS1 (HAS2 antisense RNA 1)
- NTAQ1 (N-terminal glutamine amidase 1)
- FBXO32 (F-box protein 32)
- TYW2 (tRNA wybutosine-synthesizing protein 2)
- ATAD2 (ATPase family AAA domain containing 2)
- MTBP (MDM2 binding protein)
- ZHX1 (zinc fingers and homeoboxes 1)
- ANXA13 (annexin A13)
- TATDN1 (TatD DNase domain containing 1)
- MTSS1 (MTSS I-BAR domain containing 1)
- TMEM65 (transmembrane protein 65)
- NDUFB9 (NADH:ubiquinone oxidoreductase subunit B9)
- FER1L6-AS1 (FER1L6 antisense RNA 1)
- MRPL13 (mitochondrial ribosomal protein L13)
- COL14A1 (collagen type XIV alpha 1 chain)
- FAM91A1 (family with sequence similarity 91 member A1)
- ZNF572 (zinc finger protein 572)
- SNORA31 (small nucleolar RNA, H/ACA box 31)
- FER1L6 (fer-1 like family member 6)
- WASHC5 (WASH complex subunit 5)
- SQLE (squalene epoxidase)
- NSMCE2 (NSE2 SUMO ligase component of SMC5/6 complex)
- TRIB1 (tribbles pseudokinase 1)
- CCDC26 (CCDC26 long non-coding RNA)
- LINC00861 (long independently transcribed non-coding RNA 861)
- SNORA25 (small nucleolar RNA, H/ACA box 25)
- LRATD2 (LRAT domain containing 2)
- PCAT1 (prostate cancer associated transcript 1)
- MIR1206 (microRNA 1206)
- MIR1205 (microRNA 1205)
- MIR1208 (microRNA 1208)
- MIR1207 (microRNA 1207)
- LINC02912 (long independently transcribed non-coding RNA 2912)
- CCAT1 (colon cancer associated transcript 1)
- POU5F1B (POU class 5 homeobox 1B)
- MIR2053 (microRNA 2053)
- HPYR1 (Helicobacter pylori responsive 1)
- DNAAF11 (dynein axonemal assembly factor 11)
- CSMD3 (CUB and Sushi multiple domains 3)
- PHF20L1 (PHD finger protein 20 like 1)
- TMEM71 (transmembrane protein 71)
- TRPS1 (transcriptional repressor GATA binding 1)
- TG (thyroglobulin)
- KCNQ3 (potassium voltage-gated channel subfamily Q member 3)
- MIR1204 (microRNA 1204)
- PVT1 (Pvt1 oncogene)

Low copy number (1):
- ACTRT1 (actin related protein T1)
